Organism: Rattus norvegicus
Source: Reactome, Enrichment Map gene sets
Note: members projected from human orthologs

Genes (18):
- Ccna1 (cyclin A1)
- Ccna2 (cyclin A2)
- Ccne1 (cyclin E1)
- Ccne2 (cyclin E2)
- Cdk2 (cyclin dependent kinase 2)
- Dyrk1a (dual specificity tyrosine phosphorylation regulated kinase 1A)
- E2f4 (E2F transcription factor 4)
- E2f5 (E2F transcription factor 5)
- Hdac1 (histone deacetylase 1)
- Lin37 (lin-37 DREAM MuvB core complex component)
- Lin52 (lin-52 DREAM MuvB core complex component)
- Lin54 (lin-54 DREAM MuvB core complex component)
- Lin9 (lin-9 DREAM MuvB core complex component)
- Rbbp7 (RB binding protein 7, chromatin remodeling factor)
- Rbl1 (RB transcriptional corepressor like 1)
- Rbl2 (RB transcriptional corepressor like 2)
- Tfdp1 (transcription factor Dp-1)
- Tfdp2 (transcription factor Dp-2)

Pathway: G0 and Early G1
Identifier: 10185875
